# Leukocyte, Blood

Organism: Homo sapiens
Source: CellMarker 2.0
Tissue: Blood
Condition: normal

Marker genes (43):
- CD40LG (CD40 ligand): reported as IGM; experiment (PMID 35027754)
- CD45RO: experiment (PMID 35027754)
- NCAM1 (neural cell adhesion molecule 1): reported as CD56; experiment (PMID 35027754)
- CTLA4 (cytotoxic T-lymphocyte associated protein 4): experiment (PMID 35027754)
- PTPRC (protein tyrosine phosphatase receptor type C): reported as CD45; experiment (PMID 21406422, 25172322, 34175943, 35027754); review (PMID 34811504, 35202881)
- FCGR3A (Fc gamma receptor IIIa): reported as CD16; experiment (PMID 25172322, 35027754)
- ITGAM (integrin subunit alpha M): reported as CD11B; experiment (PMID 35027754)
- IL2RA (interleukin 2 receptor subunit alpha): reported as CD25; experiment (PMID 35027754); review (PMID 35202881)
- PRF1 (perforin 1): experiment (PMID 35027754)
- CD3: experiment (PMID 25172322, 35027754); review (PMID 35202881)
- CD86 (CD86 molecule): review (PMID 35202881)
- ITGAX (integrin subunit alpha X): reported as CD11C; experiment (PMID 35027754)
- IFNG (interferon gamma): experiment (PMID 35027754)
- IGD: experiment (PMID 35027754)
- CD2 (CD2 molecule): review (PMID 35202881)
- EOMES (eomesodermin): experiment (PMID 35027754)
- GP1BA (glycoprotein Ib platelet subunit alpha): experiment (PMID 27720831)
- CD8A (CD8 subunit alpha): reported as CD8; experiment (PMID 35027754); review (PMID 35202881)
- LAG3 (lymphocyte activating 3): experiment (PMID 35027754)
- IL7R (interleukin 7 receptor): reported as CD127; experiment (PMID 35027754)
- MKI67 (marker of proliferation Ki-67): experiment (PMID 35027754)
- CD40 (CD40 molecule): review (PMID 35202881)
- CD4 (CD4 molecule): experiment (PMID 35027754); review (PMID 35202881)
- CD69 (CD69 molecule): experiment (PMID 35027754); review (PMID 35202881)
- CCR4 (C-C motif chemokine receptor 4): experiment (PMID 35027754)
- DNA1: experiment (PMID 35027754)
- Live-Dead: experiment (PMID 35027754)
- HLA-DR: experiment (PMID 35027754)
- PDCD1 (programmed cell death 1): reported as CD279; experiment (PMID 35027754)
- CD1C (CD1c molecule): review (PMID 35202881)
- DNA2 (DNA replication helicase/nuclease 2): experiment (PMID 35027754)
- FAS (Fas cell surface death receptor): experiment (PMID 35027754)
- MS4A1 (membrane spanning 4-domains A1): reported as CD20; experiment (PMID 25172322, 35027754); review (PMID 35202881)
- HAVCR2 (hepatitis A virus cellular receptor 2): reported as TIM3; experiment (PMID 35027754)
- CD38 (CD38 molecule): experiment (PMID 25172322, 35027754)
- CD45RA: experiment (PMID 35027754)
- CD19 (CD19 molecule): experiment (PMID 35027754); review (PMID 35202881)
- CD274 (CD274 molecule): reported as PDL1; experiment (PMID 35027754)
- TBX21 (T-box transcription factor 21): reported as TBET; experiment (PMID 35027754)
- ITGAL (integrin subunit alpha L): reported as CD11A; experiment (PMID 35027754)
- CD14 (CD14 molecule): experiment (PMID 35027754); review (PMID 35202881)
- CD28 (CD28 molecule): experiment (PMID 35027754)
- CD27 (CD27 molecule): experiment (PMID 35027754)

Cell Ontology: CL:0000738
Papers: The ARIC carotid MRI study of blood cellular markers: an inverse association of monocyte myeloperoxidase content with peripheral arterial disease. Angiology 2011 (PMID 21406422) | Tumor cells are dislodged into the pulmonary vein during lobectomy. The Journal of thoracic and cardiovascular surgery 2014 (PMID 25172322) | Imaging flow cytometry in the assessment of leukocyte-platelet aggregates. Methods (San Diego, Calif.) 2016 (PMID 27720831) | Early prediction of clinical response to anti-TNF treatment using multi-omics and machine learning in rheumatoid arthritis. Rheumatology (Oxford, England) 2021 (PMID 34175943) | Extracellular vesicles as a source of prostate cancer biomarkers in liquid biopsies: a decade of research. British journal of cancer 2021 (PMID 34811504) | T cell characteristics associated with toxicity to immune checkpoint blockade in patients with melanoma. Nature medicine 2022 (PMID 35027754) | Supervised and unsupervised learning to define the cardiovascular risk of patients according to an extracellular vesicle molecular signature. Translational research : the journal of laboratory and clinical medicine 2022 (PMID 35202881)
